RO4399247-000
Homo sapiens, Probes & Drugs

Targets (7):
- AKT3 (AKT serine/threonine kinase 3): inhibitor; biochemical pActivity 5.86
- MAPK10 (mitogen-activated protein kinase 10): inhibitor; biochemical pActivity 6.16
- MAPK14 (mitogen-activated protein kinase 14): inhibitor; biochemical pActivity 6.55
- MAPK9 (mitogen-activated protein kinase 9): inhibitor; biochemical pActivity 5.76
- NLK (nemo like kinase): inhibitor; biochemical pActivity 6.62
- PRKCQ (protein kinase C theta): inhibitor; biochemical pActivity 5.72
- PRKCZ (protein kinase C zeta): inhibitor; biochemical pActivity 5.76
